Organism: Homo sapiens
Source: Harmonizome dataset GWAS Catalog SNP-Phenotype Associations
Set type: phenotype
Association: gene-phenotype associations by manual GWAS curation
Measurement: genetic association by data aggregation from genome-wide association and other genetic association studies

Genes (17):
F5 LHFPL6 GCFC2 EFNA5 PRUNE2 VPS13B LOC101927502 SLC1A7 LOC101927598 ZBP1 MROH8 TTC27 MAGI2 ARSB CHD6 BASP1-AS1 MAL2

Gene list: Hippocampal atrophy
Atrophy of the hippocampus as a result of some external stress or disease (Experimental Factor Ontology, EFO_0005039)
Link: https://www.ebi.ac.uk/gwas/search?query=Hippocampal atrophy
